Gene list: Neural crest tumor
Species: Homo sapiens
Database: Enrichr library Rare Diseases GeneRIF Gene Lists
Set type: genes associated with a disease
Resource: https://www.ncbi.nlm.nih.gov/gene/about-generif

Genes (9):
NTRK1 KIDINS220 STC1 GDNF MITF PHOX2B MAX NGFR CRABP1
